VA9
Caenorhabditis elegans, Alliance of Genome Resources curated wild-type expression

Ventral cord motor neuron, innervates ventral body muscles

Identifier: WBbt:0004651
Parent terms: is a ventral cord neuron; is a VA neuron

Genes expressed here (35):
- ace-2 (Carboxylic ester hydrolase): (Nematoda Life Stage, in situ reporter) PMID:26705699
- acr-2 (Acetylcholine receptor subunit beta-type acr-2): (Nematoda Life Stage, in situ reporter) PMID:33378642
- bnc-1 (Basonuclin zinc finger protein homolog): (adult Ce, expression assay) PMID:28677525; (larva Ce, expression assay) PMID:28677525
- ceh-100 (Homeobox domain-containing protein): (L4 larva Ce, expression assay) PMID:32814896
- ceh-13 (Homeobox protein ceh-13): (L4 larva Ce, in situ reporter) PMID:32814896
- ceh-18 (Homeobox protein ceh-18;POU domain protein): (L4 larva Ce, in situ reporter) PMID:32814896
- ceh-20 (Homeobox protein ceh-20): (L4 larva Ce, expression assay) PMID:32814896
- ceh-21 (Homeobox protein ceh-21): (L4 larva Ce, in situ reporter) PMID:32814896
- ceh-30 (Homeobox protein ceh-30): (L4 larva Ce, in situ reporter) PMID:32814896
- ceh-38 (Homeobox protein ceh-38;One cut domain family member): (L4 larva Ce, in situ reporter) PMID:32814896
- ceh-39 (Homeobox protein ceh-39): (L4 larva Ce, in situ reporter) PMID:32814896
- ceh-41 (Homeobox domain-containing protein): (L4 larva Ce, in situ reporter) PMID:32814896
- ceh-44 (Homeobox protein cut-like ceh-44): (L4 larva Ce, expression assay) PMID:32814896
- ceh-48 (One cut domain family member): (L4 larva Ce, in situ reporter) PMID:32814896
- ceh-58 (Homeobox domain-containing protein): (L4 larva Ce, expression assay) PMID:32814896
- ceh-74 (Homeobox domain-containing protein): (L4 larva Ce, in situ reporter) PMID:32814896
- ceh-82 (Homeobox domain-containing protein): (L4 larva Ce, in situ reporter) PMID:32814896
- ceh-88 (Homeobox domain-containing protein): (L4 larva Ce, in situ reporter) PMID:32814896
- ceh-89 (Homeodomain-only protein): (L4 larva Ce, expression assay) PMID:32814896
- cfi-1 (AT-rich interactive domain-containing protein cfi-1): (adult Ce, in situ reporter) PMID:28677525; (larva Ce, in situ reporter) PMID:28677525
- cho-1 (High-affinity choline transporter 1): (Nematoda Life Stage, in situ reporter) PMID:26705699
- dbl-1 (Protein dbl-1): (Nematoda Life Stage, in situ reporter) PMID:9847238
- del-1 (Amiloride-sensitive sodium channel subunit alpha;Degenerin del-1): (L4 larva Ce, in situ reporter) PMID:28677525; (adult Ce, in situ reporter) PMID:28677525; 2 more
- exc-7 (RRM domain-containing protein): (newly molted young adult hermaphrodite Ce, expression assay) PMID:32550450
- lin-39 (Homeobox protein lin-39): (Nematoda Life Stage, expression assay) PMID:31902393
- lin-41 (Protein lin-41): (Nematoda Life Stage, expression assay) PMID:35622497
- mab-5 (Homeobox protein mab-5): (L4 larva Ce, in situ reporter) PMID:32814896; (Nematoda Life Stage, in situ reporter) PMID:35226663
- mec-3 (Mechanosensory protein 3): (L4 larva Ce, in situ reporter) PMID:32814896
- nsy-7 (Transcription factor nsy-7): (L4 larva Ce, in situ reporter) PMID:32814896
- pag-3 (Zinc finger protein GFI1 homolog pag-3): (Nematoda Life Stage, immunohistochemistry) PMID:11923211; (Nematoda Life Stage, in situ reporter) PMID:9169852
- unc-17 (Vesicular acetylcholine transporter unc-17): (Nematoda Life Stage, in situ reporter) PMID:26705699
- unc-4 (Homeobox protein unc-4): (L4 larva Ce, expression assay) PMID:32814896
- unc-6 (Netrin unc-6): (Nematoda Life Stage, in situ reporter) PMID:8562088
- unc-62 (Homeobox protein unc-62): (L4 larva Ce, in situ reporter) PMID:32814896
- zfh-2 (Zinc Finger and Homeobox;Zinc finger homeobox protein 4;Zinc finger protein): (L4 larva Ce, expression assay) PMID:32814896
